Relations of Homo sapiens NEMP1 in curated interaction databases, through Pathway Commons

NEMP1 interacts with ACAD11 (IntAct/BioGRID) [PMID 28514442, 33961781]; ADCY9 (IntAct/BioGRID) [PMID 28514442, 33961781]; ADIPOQ (IntAct/BioGRID) [PMID 32296183]; AQP10 (IntAct/BioGRID) [PMID 32296183]; ASGR1 (IntAct/BioGRID) [PMID 32296183]; B2M (IntAct/BioGRID) [PMID 28514442, 33961781]; BRICD5 (IntAct/BioGRID) [PMID 32296183]; C3orf52 (IntAct/BioGRID) [PMID 32296183]; C5 (IntAct/BioGRID) [PMID 32296183]; CANX (IntAct/BioGRID) [PMID 29568061]; CCDC47 (BioGRID) [PMID 35271311]; CCNF (BioGRID) [PMID 36114006]; CD81 (IntAct/BioGRID) [PMID 32296183]; CKAP4 (BioGRID) [PMID 34079125]; CLEC7A (IntAct/BioGRID) [PMID 32296183]; CLRN2 (IntAct/BioGRID) [PMID 32296183]; CNIH3 (IntAct/BioGRID) [PMID 32296183]; COL4A5 (IntAct/BioGRID) [PMID 32296183]; CUL3 (BioGRID) [PMID 35563538]; CXCL16 (BioGRID) [PMID 32296183]; CXCL9 (IntAct/BioGRID) [PMID 32296183]; DERL1 (BioGRID) [PMID 34079125]; DLGAP5 (IntAct/BioGRID) [PMID 28514442, 33961781]; DYRK2 (IntAct/BioGRID) [PMID 32707033]; ELAVL1 (BioGRID) [PMID 19322201].
NEMP1 interacts with ELOVL5 (BioGRID) [PMID 34079125]; FAXDC2 (IntAct/BioGRID) [PMID 32296183]; FOXL1 (IntAct/BioGRID) [PMID 25609649]; GLRB (IntAct/BioGRID) [PMID 28514442, 33961781]; GPR108 (IntAct/BioGRID) [PMID 32296183]; GUCA2A (IntAct/BioGRID) [PMID 32296183]; H4C1 (BioGRID) [PMID 30804502]; H4C11 (BioGRID) [PMID 30804502]; H4C12 (BioGRID) [PMID 30804502]; H4C13 (BioGRID) [PMID 30804502]; H4C14 (BioGRID) [PMID 30804502]; H4C15 (BioGRID) [PMID 30804502]; H4C16 (BioGRID) [PMID 30804502]; H4C2 (BioGRID) [PMID 30804502]; H4C3 (BioGRID) [PMID 30804502]; H4C4 (BioGRID) [PMID 30804502]; H4C5 (BioGRID) [PMID 30804502]; H4C6 (BioGRID) [PMID 30804502]; H4C8 (BioGRID) [PMID 30804502]; H4C9 (BioGRID) [PMID 30804502]; INSIG2 (IntAct/BioGRID) [PMID 32296183]; KPNA2 (BioGRID) [PMID 33961781]; KPNB1 (IntAct/BioGRID) [PMID 26496610]; LMBR1L (BioGRID) [PMID 31073040]; LNPK (BioGRID) [PMID 34079125].
NEMP1 interacts with LRRC55 (BioGRID) [PMID 33961781]; LYPD3 (BioGRID) [PMID 26186194, 33961781]; MBOAT1 (IntAct/BioGRID) [PMID 26496610]; METAP2 (IntAct/BioGRID) [PMID 28514442, 33961781]; MTMR4 (BioGRID) [PMID 33961781]; NOP58 (IntAct/BioGRID) [PMID 28514442]; NUP155 (BioGRID) [PMID 34079125]; PIP4K2A (IntAct/BioGRID) [PMID 28514442, 33961781]; PIP4K2B (IntAct/BioGRID) [PMID 28514442]; PLD3 (BioGRID) [PMID 35007762]; PNLIPRP1 (IntAct/BioGRID) [PMID 32296183]; PTPN1 (BioGRID) [PMID 32877691]; PXN (BioGRID) [PMID 34079125]; RAN (IntAct/BioGRID) [PMID 28514442, 33961781]; RANBP2 (IntAct/BioGRID) [PMID 28514442, 33961781]; RANGAP1 (IntAct/BioGRID) [PMID 28514442, 33961781]; RCC1 (BioGRID) [PMID 33961781]; REEP5 (BioGRID) [PMID 34079125]; RGPD2 (IntAct/BioGRID) [PMID 28514442, 33961781]; RGPD5 (IntAct/BioGRID) [PMID 28514442, 33961781]; RGPD6 (IntAct/BioGRID) [PMID 28514442, 33961781]; RGPD8 (IntAct/BioGRID) [PMID 28514442, 33961781]; RNF123 (BioGRID) [PMID 29676528]; RTP2 (IntAct/BioGRID) [PMID 32296183]; SCARF1 (IntAct/BioGRID) [PMID 32296183].
NEMP1 interacts with SDAD1 (IntAct/BioGRID) [PMID 28514442]; SEC61B (BioGRID) [PMID 32788342]; SERP2 (IntAct/BioGRID) [PMID 32296183]; SIGLECL1 (BioGRID) [PMID 33961781]; SLC16A11 (IntAct) [PMID 28666119]; SOX6 (IntAct/BioGRID) [PMID 35140242]; SOX9 (IntAct/BioGRID) [PMID 35140242]; SSR1 (BioGRID) [PMID 34079125]; STX12 (IntAct/BioGRID) [PMID 32296183]; SYNE3 (BioGRID) [PMID 34079125]; TGOLN2 (BioGRID) [PMID 35696571]; TMEM14A (IntAct/BioGRID) [PMID 32296183]; TMEM229B (IntAct/BioGRID) [PMID 32296183]; TMEM42 (IntAct/BioGRID) [PMID 32296183]; TMEM86B (IntAct/BioGRID) [PMID 32296183]; TMEM97 (IntAct/BioGRID) [PMID 32296183]; TMUB2 (IntAct/BioGRID) [PMID 32296183]; TSPAN33 (IntAct/BioGRID) [PMID 32296183]; TSPAN8 (BioGRID) [PMID 33961781]; UBE2I (IntAct/BioGRID) [PMID 26496610, 28514442, 33961781]; UPK1B (IntAct/BioGRID) [PMID 32296183]; VAMP3 (IntAct/BioGRID) [PMID 32296183]; VCP (BioGRID) [PMID 29599191]; ZACN (BioGRID) [PMID 33961781]; ZYX (BioGRID) [PMID 34079125].